Organism: Sus scrofa
Source: Gene Ontology annotations
Aspect: molecular function
Evidence codes: IBA biological aspect of ancestor

Genes annotated directly (1):
- FRRS1 (ferric chelate reductase 1): enables, IBA

Further genes annotated to more specific terms (20):
MTRR, CYB561A3, A0A287B9Z5, CYBRD1, FXN, STEAP3, MMACHC, FTH1, LOC102162930, FTMT, A0A287A5K8, HEPHL1, CP, F1SUK9, STEAP4, A0A8D2BP27, CPHL1, CYB561D2, CYB561D1, HEPH

GO term: oxidoreductase activity, acting on metal ions
Catalysis of an oxidation-reduction in which the oxidation state of metal ion is altered.
Identifier: GO:0016722
Parent terms: is a oxidoreductase activity
Child terms with annotated genes: oxidoreductase activity, acting on metal ions, NAD or NADP as acceptor (4); oxidoreductase activity, acting on metal ions, oxygen as acceptor (12); transmembrane ascorbate ferrireductase activity (4)
